polyamine metabolic process
Xenopus laevis, Gene Ontology annotations

The chemical reactions and pathways involving polyamines, any organic compound containing two or more amino groups.

Identifier: GO:0006595
Synonyms: polyamine metabolism
Parent terms: is a biogenic amine metabolic process
Child terms with annotated genes: polyamine biosynthetic process (8); polyamine catabolic process (3); spermine metabolic process (4); spermidine metabolic process (2); putrescine metabolic process (3)
Aspect: biological process
Evidence codes: IEA electronic annotation

Genes annotated directly: acts upstream of or within, IEA (8):
- azin2.S (antizyme inhibitor 2 S homeolog)
- odc1.L (ornithine decarboxylase 1 L homeolog)
- odc1.S (ornithine decarboxylase 1 S homeolog)
- sat1.L (spermidine/spermine N1-acetyltransferase 1 L homeolog)
- sat1.S (spermidine/spermine N1-acetyltransferase 1 S homeolog)
- satl1.L (spermidine/spermine N1-acetyl transferase like 1 L homeolog)
- sms.L (spermine synthase L homeolog)
- srm.L (spermidine synthase L homeolog)

Further genes annotated to more specific terms (4):
- amd1.L (adenosylmethionine decarboxylase 1 L homeolog)
- amd1.S (adenosylmethionine decarboxylase 1 S homeolog)
- azin1.L (antizyme inhibitor 1 L homeolog)
- smox.S (spermine oxidase S homeolog)
